Organism: Homo sapiens
Source: miEAA, NPInter mature

microRNAs (15):
- hsa-miR-186-3p
- hsa-miR-1909-3p
- hsa-miR-4290
- hsa-miR-3175
- hsa-miR-593-3p
- hsa-miR-3150a-3p
- hsa-miR-1226-3p
- hsa-miR-3126-3p
- hsa-miR-184
- hsa-miR-1255a
- hsa-miR-1255b-5p
- hsa-miR-4276
- hsa-miR-92b-3p
- hsa-miR-150-3p
- hsa-miR-885-3p

microRNA set: FAM192A
